# Mirror Movements Disorder

Organism: Homo sapiens
Source: Harmonizome dataset DisGeNET Gene-Disease Associations
Set type: disease
Association: gene-disease associations curated from genetic association studies
Measurement: genetic association by data aggregation from genome-wide association and other genetic association studies

Genes (38):
- SEMA3A (semaphorin 3A)
- RAD51B (RAD51 paralog B)
- MEF2C (myocyte enhancer factor 2C)
- FGF8 (fibroblast growth factor 8)
- NSMF (NMDA receptor synaptonuclear signaling and neuronal migration factor)
- WDR11 (WD repeat domain 11)
- PROK2 (prokineticin 2)
- EP300 (EP300 lysine acetyltransferase)
- IL17RD (interleukin 17 receptor D)
- PROKR2 (prokineticin receptor 2)
- HS6ST1 (heparan sulfate 6-O-sulfotransferase 1)
- TACR3 (tachykinin receptor 3)
- NTNG1 (netrin G1)
- FLRT3 (fibronectin leucine rich transmembrane protein 3)
- CEP152 (centrosomal protein 152)
- POMK (protein O-mannose kinase)
- DCC (DCC netrin 1 receptor)
- KISS1R (KISS1 receptor)
- FGFR1 (fibroblast growth factor receptor 1)
- SOX10 (SRY-box transcription factor 10)
- SMN1 (survival of motor neuron 1, telomeric)
- FEZF1 (FEZ family zinc finger 1)
- RAD51 (RAD51 recombinase)
- ANOS1 (anosmin 1)
- NTN1 (netrin 1)
- SPRY4 (sprouty RTK signaling antagonist 4)
- SMN2 (survival of motor neuron 2, centromeric)
- CHD7 (chromodomain helicase DNA binding protein 7)
- DNAL4 (dynein axonemal light chain 4)
- HESX1 (HESX homeobox 1)
- CREBBP (CREB binding lysine acetyltransferase)
- CDH2 (cadherin 2)
- SCN8A (sodium voltage-gated channel alpha subunit 8)
- GDF6 (growth differentiation factor 6)
- CCDC141 (coiled-coil domain containing 141)
- FGF17 (fibroblast growth factor 17)
- DUSP6 (dual specificity phosphatase 6)
- KNL1 (kinetochore scaffold 1)

Link: https://www.disgenet.org/browser/0/1/0/C0454455
